polycystin complex
Bos taurus, Gene Ontology annotations

A stable heterodimeric complex composed of polycystin-1 and polycystin-2.

Identifier: GO:0002133
Parent terms: is a protein-containing complex
Aspect: cellular component
Evidence codes: IEA electronic annotation; ISS sequence or structural similarity

Genes annotated directly (2):
- PKD2 (polycystin 2, transient receptor potential cation channel): part of, ISS
- PKD1 (polycystin 1, transient receptor potential channel interacting): part of, IEA
